# Cul4B-RING E3 ubiquitin ligase complex

Organism: Xenopus tropicalis
Source: Gene Ontology annotations
Aspect: cellular component
Evidence codes: IBA biological aspect of ancestor; IEA electronic annotation; ISS sequence or structural similarity

A ubiquitin ligase complex in which a cullin from the Cul4B subfamily and a RING domain protein form the catalytic core; substrate specificity is conferred by unknown subunits.

Genes annotated directly (2):
- cul4b (cullin 4B): part of, IEA; IBA
- dtl (denticleless E3 ubiquitin protein ligase homolog): part of, ISS

Identifier: GO:0031465
Synonyms: cullin-RING ligase 4B
Parent terms: is a Cul4-RING E3 ubiquitin ligase complex
